Organism: Xenopus tropicalis
Source: Gene Ontology annotations
Aspect: molecular function
Evidence codes: ISS sequence or structural similarity

Genes annotated directly (1):
- slc25a26 (solute carrier family 25 (S-adenosylmethionine carrier), member 26): enables, ISS

GO term: S-adenosyl-L-methionine:S-adenosyl-L-homocysteine antiporter activity
Catalysis of the reaction: S-adenosyl-L-homocysteine(out) + S-adenosyl-L-methionine(in) = S-adenosyl-L-homocysteine(in) + S-adenosyl-L-methionine(out).
Identifier: GO:0180003
Parent terms: is a S-adenosyl-L-methionine transmembrane transporter activity; is a amino acid transmembrane transporter activity; is a purine nucleoside transmembrane transporter activity; is a antiporter activity; is a carboxylic acid transmembrane transporter activity; is a modified amino acid transmembrane transporter activity
